Organism: Homo sapiens
Source: Harmonizome
Protein domains predicted for gene products based on sequence similarity to known domain signatures

C11orf68 (Protein of unknown function DUF1917)
CAMP (Cathelicidin)
PPA1, PPA2 (Inorganic pyrophosphatase)
AXIN1 (Axin-1)
ANGPT2 (Angiopoietin-2)
TOP6BL (Protein of unknown function DUF4554)
CALR, CALR3, CANX, CLGN (Calreticulin/calnexin)
DPY19L1 (Probable C-mannosyltransferase DPY19L1)
DAB2IP, RASAL2, SYNGAP1 (Domain of unknown function DUF3498)
FANCI (FANCI solenoid 2 domain)
DUT (Deoxyuridine triphosphate nucleotidohydrolase/Deoxycytidine triphosphate deaminase)
PLEC (Plectin)
SPG11 (Spatacsin)
CTSB (Peptidase C1A, cathepsin B)
HMCES (Protein of unknown function DUF159)
TUFT1 (Tuftelin)
STMN4 (Stathmin-4)
SBNO1, SBNO2 (Strawberry notch, helicase C domain)
C6orf15 (Uncharacterised protein C6orf15)
RABEP1 (Rabaptin-5)
FTCD (Cyclodeaminase/cyclohydrolase)
PNMA2 (Paraneoplastic antigen Ma2)
ASL (Argininosuccinate lyase, C-terminal)
ELMO1, ELMO2, ELMO3 (Domain of unknown function DUF3361)
TACR1 (Neurokinin NK1 receptor)
NRXN2 (Neurexin-2)
LEF1, TCF7, TCF7L1, TCF7L2 (CTNNB1 binding, N-teminal)
CEP128 (Centrosomal protein of 128kDa)
APOA1, APOA5, APOE (Apolipoprotein A/E)
MME (Neprilysin)

Collection: InterPro Predicted Protein Domain Annotations
